RNA polymerase II-specific DNA-binding transcription factor binding
Drosophila melanogaster, Gene Ontology annotations

Binding to a sequence-specific DNA binding RNA polymerase II transcription factor, any of the factors that interact selectively and non-covalently with a specific DNA sequence in order to modulate transcription.

Identifier: GO:0061629
Synonyms: RNA polymerase II sequence-specific DNA binding transcription factor binding; RNA polymerase II sequence-specific DNA-binding transcription factor binding
Parent terms: is a DNA-binding transcription factor binding
Child terms with annotated genes: nuclear receptor binding (11); Tat protein binding (1); NF-kappaB binding (4); STAT family protein binding (4)
Aspect: molecular function
Evidence codes: IBA biological aspect of ancestor; IDA direct assay; IEA electronic annotation; IPI physical interaction; NAS non-traceable author statement

Genes annotated directly (23):
- asf1 (anti-silencing factor 1): enables, IPI with H PMID:17925233
- Bap60 (Brahma associated protein 60kD): enables, IPI with sisA PMID:16083904; IPI with sc PMID:16083904
- bin3 (bicoid-interacting protein 3): enables, IPI with bcd PMID:10717484
- Chi (Chip): enables, IPI with tup PMID:16259974
- cos (costa): enables, IPI with ci PMID:11090136; IPI with ci PMID:20850429; IPI with ci PMID:9244298
- crc (cryptocephal): enables, IPI with EcR PMID:22912598
- dgrn (degringolade): enables, IPI with hry PMID:21343912
- ebd1 (earthbound 1): enables, IDA (part of positive regulation of canonical Wnt signaling pathway; part of adult somatic muscle development) PMID:21399610
- ftz-f1 (ftz transcription factor 1): enables, IPI with Met PMID:21832074; IPI with gce PMID:21832074
- gce (germ cell-expressed bHLH-PAS): enables, IPI with ftz-f1 PMID:21832074
- lilli (lilliputian): enables, IPI with Su(H) PMID:28350987
- lncRNA:SMRG (Scutellar Macrochaetes Regulatory Gene): enables, IDA (has input E(spl)mbeta-HLH) PMID:30526271
- Mad (Mothers against dpp): enables, IPI with shn PMID:11071761
- Met (Methoprene-tolerant): enables, IPI with ftz-f1 PMID:21832074
- nej (nejire): enables, IPI with ci PMID:25941387
- p53 (p53): enables, IPI with Taf3 PMID:18549481
- pnr (pannier): enables, IPI with tup PMID:16259974; IPI with ush PMID:9367990
- shn (schnurri): enables, IPI with Mad PMID:11071761
- Sin3A (Sin3A): enables, IEA
- Su(fu) (Suppressor of fused): enables, IPI with ci PMID:21844892
- Su(H) (Suppressor of Hairless): enables, IPI with lilli PMID:28350987
- tup (tailup): enables, IPI with pnr PMID:16259974
- ush (u-shaped): enables, IPI with pnr PMID:9367990; IEA; IBA

Complexes and other annotated entities (2):
- Positive transcription elongation factor B complex: enables, IDA PMID:9593731
- Wnt enhanceosome complex: enables, NAS PMID:28296634

Further genes annotated to more specific terms (20):
- dome (domeless)
- Charon (charon)
- Su(var)2-10 (Suppressor of variegation 2-10)
- E(bx) (Enhancer of bithorax)
- lncRNA:CR33942 (long non-coding RNA:CR33942)
- Lpt (Lost PHDs of trr)
- cact (cactus)
- Bap111 (Brahma associated protein 111kD)
- tai (taiman)
- Hr38 (Hormone receptor-like in 38)
- arm (armadillo)
- alien (alien)
- Gug (Grunge)
- LKRSDH (Lysine ketoglutarate reductase/saccharopine dehydrogenase)
- pzg (putzig)
- asRNA:CR46018 (antisense RNA:CR46018)
- et (eye transformer)
- Sarm (Sterile alpha and Armadillo motif)
- TP53INP (Tumor protein p53 inducible nuclear protein)
- Snr1 (Snf5-related 1)
